microRNA set: angiogenesis involved in wound healing (GO:0060055)
Species: Homo sapiens
Database: miEAA, GO Annotations indirect mature

microRNAs (199):
hsa-let-7a-5p, hsa-let-7c-5p, hsa-miR-1-3p, hsa-miR-101-3p, hsa-miR-122-5p, hsa-miR-1229-3p, hsa-miR-124-3p, hsa-miR-1258, hsa-miR-1261, hsa-miR-1262, hsa-miR-1273h-5p, hsa-miR-1294, hsa-miR-1297, hsa-miR-1304-3p, hsa-miR-1307-3p, hsa-miR-1321, hsa-miR-1343-3p, hsa-miR-149-3p, hsa-miR-17-3p, hsa-miR-1827, hsa-miR-183-5p, hsa-miR-186-5p, hsa-miR-18a-3p, hsa-miR-190a-3p, hsa-miR-1913,
hsa-miR-192-5p, hsa-miR-1976, hsa-miR-200a-3p, hsa-miR-204-5p, hsa-miR-23a-5p, hsa-miR-23b-5p, hsa-miR-24-3p, hsa-miR-2682-3p, hsa-miR-26a-5p, hsa-miR-26b-5p, hsa-miR-28-5p, hsa-miR-3074-5p, hsa-miR-30a-5p, hsa-miR-30b-3p, hsa-miR-30c-1-3p, hsa-miR-30c-2-3p, hsa-miR-30c-5p, hsa-miR-3120-5p, hsa-miR-3122, hsa-miR-3126-5p, hsa-miR-3133, hsa-miR-3139, hsa-miR-3160-3p, hsa-miR-3161, hsa-miR-3175,
hsa-miR-3179, hsa-miR-3185, hsa-miR-3189-5p, hsa-miR-32-5p, hsa-miR-320a-3p, hsa-miR-324-3p, hsa-miR-331-3p, hsa-miR-338-3p, hsa-miR-34a-5p, hsa-miR-34c-5p, hsa-miR-3612, hsa-miR-363-5p, hsa-miR-3657, hsa-miR-3664-3p, hsa-miR-3681-5p, hsa-miR-3689a-3p, hsa-miR-3689b-3p, hsa-miR-3689c, hsa-miR-376b-5p, hsa-miR-376c-5p, hsa-miR-383-3p, hsa-miR-3913-5p, hsa-miR-3915, hsa-miR-3928-3p, hsa-miR-3929,
hsa-miR-3943, hsa-miR-4279, hsa-miR-4284, hsa-miR-4302, hsa-miR-4316, hsa-miR-4433a-3p, hsa-miR-4443, hsa-miR-4465, hsa-miR-4474-5p, hsa-miR-4478, hsa-miR-449a, hsa-miR-449b-5p, hsa-miR-450a-1-3p, hsa-miR-4510, hsa-miR-4514, hsa-miR-4519, hsa-miR-4536-5p, hsa-miR-4638-5p, hsa-miR-4640-3p, hsa-miR-4669, hsa-miR-4692, hsa-miR-4701-3p, hsa-miR-4716-3p, hsa-miR-4722-3p, hsa-miR-4723-5p,
hsa-miR-4728-5p, hsa-miR-4739, hsa-miR-4756-5p, hsa-miR-4758-3p, hsa-miR-4768-3p, hsa-miR-4772-3p, hsa-miR-483-3p, hsa-miR-483-5p, hsa-miR-484, hsa-miR-485-5p, hsa-miR-486-3p, hsa-miR-5001-3p, hsa-miR-5011-5p, hsa-miR-508-5p, hsa-miR-510-5p, hsa-miR-512-5p, hsa-miR-542-3p, hsa-miR-5571-5p, hsa-miR-558, hsa-miR-5693, hsa-miR-5697, hsa-miR-5698, hsa-miR-5699-5p, hsa-miR-593-3p, hsa-miR-6089,
hsa-miR-6127, hsa-miR-6129, hsa-miR-6130, hsa-miR-6133, hsa-miR-6499-3p, hsa-miR-650, hsa-miR-6511a-3p, hsa-miR-6511b-3p, hsa-miR-6512-3p, hsa-miR-6513-5p, hsa-miR-660-3p, hsa-miR-665, hsa-miR-6720-5p, hsa-miR-6727-3p, hsa-miR-6731-5p, hsa-miR-6736-5p, hsa-miR-6741-3p, hsa-miR-6742-3p, hsa-miR-6745, hsa-miR-6747-3p, hsa-miR-6776-5p, hsa-miR-6778-3p, hsa-miR-6779-5p, hsa-miR-6780a-5p, hsa-miR-6781-3p,
hsa-miR-6783-3p, hsa-miR-6784-3p, hsa-miR-6785-5p, hsa-miR-6788-5p, hsa-miR-6791-3p, hsa-miR-6794-5p, hsa-miR-6799-5p, hsa-miR-6802-3p, hsa-miR-6804-3p, hsa-miR-6808-5p, hsa-miR-6817-3p, hsa-miR-6818-3p, hsa-miR-6829-3p, hsa-miR-6834-5p, hsa-miR-6836-3p, hsa-miR-6849-3p, hsa-miR-6849-5p, hsa-miR-6852-5p, hsa-miR-6862-3p, hsa-miR-6864-5p, hsa-miR-6870-5p, hsa-miR-6873-3p, hsa-miR-6875-5p, hsa-miR-6880-5p, hsa-miR-6883-5p,
hsa-miR-6884-5p, hsa-miR-6888-3p, hsa-miR-6890-3p, hsa-miR-6893-5p, hsa-miR-6895-3p, hsa-miR-708-5p, hsa-miR-7106-5p, hsa-miR-7110-3p, hsa-miR-7111-5p, hsa-miR-7153-3p, hsa-miR-7154-3p, hsa-miR-7160-5p, hsa-miR-7515, hsa-miR-766-3p, hsa-miR-7847-3p, hsa-miR-7977, hsa-miR-8085, hsa-miR-887-5p, hsa-miR-891a-3p, hsa-miR-9-5p, hsa-miR-92a-3p, hsa-miR-939-3p, hsa-miR-940, hsa-miR-98-5p
